ENTPD7 (Homo sapiens): relations recorded in curated interaction databases

ENTPD7 interacts with ADGRE4P (BioGRID) [PMID 33961781]; ATP1A3 (BioGRID) [PMID 33961781]; ATP1B4 (IntAct/BioGRID) [PMID 26186194, 28514442, 33961781]; ATP2B1 (BioGRID) [PMID 33961781]; ATP2B2 (IntAct/BioGRID) [PMID 28514442, 33961781]; ATP2B3 (BioGRID) [PMID 33961781]; ATP2B4 (BioGRID) [PMID 33961781]; B3GALT5 (BioGRID) [PMID 33961781]; B3GNT7 (BioGRID) [PMID 33961781]; CD1E (IntAct/BioGRID) [PMID 28514442, 33961781]; CERT1 (IntAct/BioGRID) [PMID 28514442, 33961781]; CHRNA3 (IntAct/BioGRID) [PMID 28514442, 33961781]; CHRNB2 (BioGRID) [PMID 33961781]; DAGLB (IntAct/BioGRID) [PMID 28514442, 33961781]; DUOXA2 (BioGRID) [PMID 33961781]; E2F1 (BIND) [PMID 12808131]; FTO (BioGRID) [PMID 33961781]; GAA (IntAct/BioGRID) [PMID 28514442, 33961781]; GGCX (BioGRID) [PMID 33961781]; GOLPH3 (IntAct/BioGRID) [PMID 28514442, 33961781]; GOLPH3L (IntAct/BioGRID) [PMID 28514442, 33961781]; GPR180 (BioGRID) [PMID 33961781]; HLA-A (IntAct) [PMID 28514442]; HNF4A (BIND) [PMID 14988562]; ITPA (BioGRID) [PMID 33961781].
ENTPD7 interacts with JMJD8 (IntAct/BioGRID) [PMID 28514442, 33961781]; KIF20A (BioGRID) [PMID 31586073]; LAPTM4B (IntAct/BioGRID) [PMID 28514442]; LPAR1 (BioGRID) [PMID 26186194]; MAX (BIND) [PMID 12808131]; MYC (BIND) [PMID 12808131]; MYORG (IntAct/BioGRID) [PMID 28514442, 33961781]; NDFIP1 (IntAct/BioGRID) [PMID 28514442, 33961781]; NMU (IntAct/BioGRID) [PMID 28514442]; PGK2 (IntAct/BioGRID) [PMID 28514442, 33961781]; PIGS (BioGRID) [PMID 33961781]; PTDSS2 (BioGRID) [PMID 33961781]; RRM2B (BioGRID) [PMID 33961781]; SCGB1D1 (IntAct/BioGRID) [PMID 28514442, 33961781]; SCN3B (IntAct/BioGRID) [PMID 28514442, 33961781]; SLC33A1 (BioGRID) [PMID 33961781]; SPPL2B (IntAct/BioGRID) [PMID 28514442, 33961781]; ST14 (BioGRID) [PMID 33961781]; SYT12 (IntAct/BioGRID) [PMID 28514442, 33961781]; TCTN2 (IntAct/BioGRID) [PMID 28514442, 33961781]; TEX264 (IntAct/BioGRID) [PMID 26186194, 28514442, 33961781]; TGOLN2 (BioGRID) [PMID 35696571]; TMEM120B (BioGRID) [PMID 33961781]; TMEM181 (BioGRID) [PMID 33961781]; TMEM59 (BioGRID) [PMID 33961781].
ENTPD7 interacts with TMEM87A (BioGRID) [PMID 33961781]; TMEM87B (BioGRID) [PMID 33961781]; TTYH1 (BioGRID) [PMID 33961781]; USP32 (IntAct/BioGRID) [PMID 28514442, 33961781]; VIRMA (BioGRID) [PMID 29507755].